Cell type: CD4-CD28- T cell, Peripheral blood
Species: Homo sapiens
Database: CellMarker 2.0
Cell Ontology: CL:0000084
Papers: Peripheral blood and granuloma CD4(+)CD28(-) T cells are a major source of interferon-gamma and tumor necrosis factor-alpha in Wegener's granulomatosis. The American journal of pathology 2002 (PMID 12000723)
Tissue: Peripheral blood
Condition: normal

Marker genes (8):
- B3GAT1 (beta-1,3-glucuronyltransferase 1): reported as CD57; experiment (PMID 12000723)
- BCL2 (BCL2 apoptosis regulator): experiment (PMID 12000723)
- CD45RA: experiment (PMID 12000723)
- FAS (Fas cell surface death receptor): reported as CD95; experiment (PMID 12000723)
- IL2RA (interleukin 2 receptor subunit alpha): reported as CD25; experiment (PMID 12000723)
- ITGB2 (integrin subunit beta 2): reported as CD18; experiment (PMID 12000723)
- Perforin: experiment (PMID 12000723)
- TNFRSF8 (TNF receptor superfamily member 8): reported as CD30; experiment (PMID 12000723)
